Gene list: Syndromic Mental Retardation, X-Linked
Species: Homo sapiens
Database: Enrichr library GeDiPNet 2023
Set type: genes associated with a disease
Resource: http://gedipnet.bicnirrh.res.in/

Genes (10):
CLIC2, HNRNPH2, KDM5C, MECP2, NONO, PHF8, RPL10, TAF1, USP9X, ZDHHC9
